Organism: Xenopus laevis
Source: Alliance of Genome Resources disease annotations
Evidence codes: IEA electronic annotation

Associated genes (1):
- crb1.L (crumbs 1, cell polarity complex component L homeolog): implicated via orthology, IEA based on CRB1 (Hsa)

Disease: retinitis pigmentosa 12
A retinitis pigmentosa that has material basis in mutation in the CRB1 gene on chromosome 1q31.3.
Identifier: DOID:0110358
Synonyms: retinitis pigmentosa with or without paraarteriolar preservation of retinal pigment epithelium; RP12; RP WITH OR WITHOUT PPRPE; RP WITH OR WITHOUT PRESERVED PARAARTERIOLE RETINAL PIGMENT EPITHELIUM
Parent terms: is a autosomal recessive disease; is a retinitis pigmentosa
